negative regulation of long-term synaptic potentiation
Sus scrofa, Gene Ontology annotations

Any process that stops, prevents or reduces the frequency, rate or extent of long-term synaptic potentiation.

Identifier: GO:1900272
Synonyms: down regulation of long-term synaptic potentiation; down-regulation of long-term synaptic potentiation; downregulation of long-term synaptic potentiation
Parent terms: is a negative regulation of biological process; is a regulation of long-term synaptic potentiation
Regulates: negatively regulates long-term synaptic potentiation
Aspect: biological process
Evidence codes: IEA electronic annotation; ISS sequence or structural similarity

Genes annotated directly (1):
- PTN (pleiotrophin): involved in, ISS; IEA

Genes annotated directly: involved in, IEA (8):
- ABL1 (ABL proto-oncogene 1, non-receptor tyrosine kinase)
- APP (amyloid beta precursor protein)
- EPHA4 (EPH receptor A4)
- AGER (advanced glycosylation end-product specific receptor)
- APOE (apolipoprotein E)
- TYROBP (transmembrane immune signaling adaptor TYROBP)
- FXR1 (FMR1 autosomal homolog 1)
- C22orf39
